Organism: Homo sapiens
Source: miEAA, miRTarBase mature

microRNAs (68):
- hsa-miR-3145-3p
- hsa-miR-6790-3p
- hsa-miR-548ai
- hsa-miR-30d-5p
- hsa-miR-619-5p
- hsa-miR-6894-3p
- hsa-miR-4271
- hsa-miR-5007-3p
- hsa-miR-511-3p
- hsa-miR-122-5p
- hsa-miR-6077
- hsa-miR-495-5p
- hsa-miR-5089-5p
- hsa-miR-548ag
- hsa-miR-6794-5p
- hsa-miR-625-5p
- hsa-miR-4760-3p
- hsa-miR-29c-3p
- hsa-miR-1909-3p
- hsa-miR-6798-5p
- hsa-miR-128-3p
- hsa-miR-6721-5p
- hsa-miR-378a-5p
- hsa-miR-4763-5p
- hsa-miR-499a-5p
- hsa-miR-6506-5p
- hsa-miR-8055
- hsa-miR-4310
- hsa-miR-552-3p
- hsa-miR-30b-5p
- hsa-miR-764
- hsa-miR-5589-5p
- hsa-miR-125a-3p
- hsa-miR-5001-3p
- hsa-miR-4725-3p
- hsa-miR-1207-5p
- hsa-miR-624-3p
- hsa-miR-4666a-5p
- hsa-miR-382-5p
- hsa-miR-512-3p
- hsa-miR-7151-3p
- hsa-miR-6722-3p
- hsa-miR-4789-3p
- hsa-miR-496
- hsa-miR-34a-5p
- hsa-miR-6780b-5p
- hsa-miR-570-5p
- hsa-miR-1279
- hsa-miR-3934-5p
- hsa-miR-6778-3p
- hsa-miR-30e-5p
- hsa-miR-30c-5p
- hsa-miR-4763-3p
- hsa-miR-101-3p
- hsa-miR-6747-3p
- hsa-miR-4731-5p
- hsa-miR-6504-3p
- hsa-miR-99a-5p
- hsa-miR-8087
- hsa-miR-30a-5p
- hsa-miR-205-3p
- hsa-miR-7157-5p
- hsa-miR-548ba
- hsa-miR-3140-3p
- hsa-miR-4432
- hsa-miR-6821-3p
- hsa-miR-4716-3p
- hsa-miR-7-5p

microRNA set: ADO
